Gene set: deafness
Species: Homo sapiens
Database: Harmonizome dataset GAD Gene-Disease Associations
Description: A decreased magnitude of the sensory perception of sound. (Human Phenotype Ontology, HP_0000365)
Set type: disease
Association: gene-disease associations curated from genetic association studies
Measurement: genetic association by data aggregation from genome-wide association and other genetic association studies

Genes (10):
GJB2, GJB3, GJB6, MT-TS1, MYH9, MYO6, NR4A2, POU3F4, SLC26A4, UCN
